Relations of Homo sapiens CUZD1 in curated interaction databases, through Pathway Commons

CUZD1 interacts with MYH9 (IntAct/BioGRID) [PMID 30021884]; PTPN6 (HPRD) [PMID 12361947].